COMPOUND 12E [PMID: 18605714]
Homo sapiens, Harmonizome dataset DGIdb Drug Targets 2026

Link: https://dgidb.org/results?searchType=drug&searchTerms=COMPOUND 12E [PMID: 18605714]
Set type: drug
Association: protein-drug associations by data aggregation and curation
Measurement: association by data aggregation

Genes (7):
PLA2G2E, PLA2G2D, PLA2G2F, PLA2G10, PLA2G5, PLA2G2A, PLA2G1B
